# GOBP_MYOBLAST_PROLIFERATION

Organism: Mus musculus
Source: MSigDB 2026.2.Mm, GO biological process

myoblast proliferation

Members (29):
- Abl1 (Abl proto-oncogene 1, non-receptor tyrosine kinase)
- Ankrd2 (ankyrin repeat domain 2)
- Atf2 (activating transcription factor 2)
- Atoh8 (atonal bHLH transcription factor 8)
- Csf1r (colony stimulating factor 1 receptor)
- Fes (Fes proto-oncogene, tyrosine kinase)
- Fos (Fos proto-oncogene, AP-1 transcription factor subunit)
- Gata6 (GATA binding protein 6)
- Gpx1 (glutathione peroxidase 1)
- Hgf (hepatocyte growth factor)
- Igf1 (insulin-like growth factor 1)
- Kcna5 (potassium voltage-gated channel, shaker-related subfamily, member 5)
- Klhl41 (kelch-like 41)
- Megf10 (multiple EGF-like-domains 10)
- Meis2 (Meis homeobox 2)
- Met (met proto-oncogene, receptor tyrosine kinase)
- Mir351 (microRNA 351)
- Mir664 (microRNA 664)
- Mir682 (microRNA 682)
- Mstn (myostatin)
- Myod1 (myogenic differentiation 1)
- Neu1 (neuraminidase 1)
- Pax7 (paired box 7)
- Paxbp1 (PAX3 and PAX7 binding protein 1)
- Pitx2 (paired-like homeodomain transcription factor 2)
- Ppard (peroxisome proliferator activator receptor delta)
- Snhg15 (small nucleolar RNA host gene 15)
- Sox15 (SRY (sex determining region Y)-box 15)
- Zfp609 (zinc finger protein 609)

Exact source: GO:0051450
